# GO0016459 myosin complex

Organism: Mus musculus
Source: miEAA, miRWalk GO mature

microRNAs (21):
- mmu-miR-24-3p
- mmu-miR-181a-5p
- mmu-miR-17-5p
- mmu-miR-30e-5p
- mmu-miR-541-5p
- mmu-miR-7b-5p
- mmu-miR-15a-5p
- mmu-miR-301b-3p
- mmu-miR-362-5p
- mmu-miR-124-3p
- mmu-miR-19b-3p
- mmu-miR-425-5p
- mmu-miR-223-3p
- mmu-miR-9-5p
- mmu-miR-149-5p
- mmu-miR-29b-3p
- mmu-miR-340-5p
- mmu-miR-758-3p
- mmu-miR-1a-3p
- mmu-miR-324-3p
- mmu-miR-125b-5p
